Organism: Gallus gallus
Source: Gene Ontology annotations
Aspect: molecular function
Evidence codes: IBA biological aspect of ancestor; IEA electronic annotation

Genes annotated directly (1):
- LIAS (lipoic acid synthetase): enables, IEA; IBA

GO term: lipoate synthase activity
Catalysis of the reaction: [[Fe-S] cluster scaffold protein carrying a second [4Fe-4S]2+ cluster] + N(6)-octanoyl-L-lysyl-[protein] + 2 oxidized [2Fe-2S]-[ferredoxin] + 2 S-adenosyl-L-methionine + 4 H+ = [[Fe-S] cluster scaffold protein] + N(6)-[(R)-dihydrolipoyl]-L-lysyl-[protein] + 4 Fe3+ + 2 hydrogen sulfide + 2 5'-deoxyadenosine + 2 L-methionine + 2 reduced [2Fe-2S]-[ferredoxin].
Identifier: GO:0016992
Synonyms: lipoic acid synthase
Parent terms: is a sulfurtransferase activity
